Gene list: Phototoxicity
Species: Homo sapiens
Database: Enrichr library DisGeNET
Set type: genes associated with a disease
Resource: https://www.disgenet.org

Genes (9):
- ABCB1 (ATP binding cassette subfamily B member 1)
- ABCG2 (ATP binding cassette subfamily G member 2 (JR blood group))
- COL11A2 (collagen type XI alpha 2 chain)
- GNRH1 (gonadotropin releasing hormone 1)
- NOC2L (NOC2 like nucleolar associated transcriptional repressor)
- PARP1 (poly(ADP-ribose) polymerase 1)
- PDE4B (phosphodiesterase 4B)
- SNAP25 (synaptosome associated protein 25)
- TBC1D9 (TBC1 domain family member 9)
